# negative regulation of toll-like receptor 4 signaling pathway

Organism: Sus scrofa
Source: Gene Ontology annotations
Aspect: biological process
Evidence codes: IEA electronic annotation

Any process that stops, prevents, or reduces the frequency, rate, or extent of toll-like receptor 4 signaling pathway.

Genes annotated directly: involved in, IEA (8):
- DAB2IP (DAB2 interacting protein)
- MFHAS1 (multifunctional ROCO family signaling regulator 1)
- NR1D1 (nuclear receptor subfamily 1 group D member 1)
- RAB7B (RAB7B, member RAS oncogene family)
- SQSTM1 (sequestosome 1)
- TAX1BP1 (Tax1 binding protein 1)
- TREM2 (triggering receptor expressed on myeloid cells 2)
- TRIM32 (tripartite motif containing 32)

Identifier: GO:0034144
Synonyms: negative regulation of TLR4 signaling pathway; negative regulation of toll-like receptor 4 signalling pathway
Parent terms: is a negative regulation of immune system process; is a negative regulation of signal transduction; is a regulation of toll-like receptor 4 signaling pathway
Regulates: negatively regulates toll-like receptor 4 signaling pathway
